microRNA set: circadian rhythm (GO:0007623)
Species: Homo sapiens
Database: miEAA, GO Annotations indirect mature

microRNAs (782):
hsa-miR-4540, hsa-miR-507, hsa-miR-136-5p, hsa-miR-6781-3p, hsa-miR-548n, hsa-miR-1297, hsa-miR-8485, hsa-miR-6839-3p, hsa-miR-6784-3p, hsa-miR-580-3p, hsa-miR-6069, hsa-miR-519b-3p, hsa-miR-548o-5p, hsa-miR-558, hsa-miR-200c-3p, hsa-miR-4479, hsa-miR-466, hsa-miR-4747-5p, hsa-miR-182-5p, hsa-miR-103b, hsa-miR-519c-3p, hsa-miR-3689a-3p, hsa-miR-8076, hsa-miR-373-3p, hsa-miR-769-5p,
hsa-miR-6892-3p, hsa-miR-6764-5p, hsa-miR-208a-3p, hsa-miR-367-3p, hsa-miR-515-5p, hsa-let-7f-1-3p, hsa-miR-520g-3p, hsa-miR-3129-5p, hsa-miR-377-3p, hsa-miR-7108-5p, hsa-miR-195-3p, hsa-miR-615-3p, hsa-miR-296-3p, hsa-miR-6832-3p, hsa-miR-3675-5p, hsa-miR-3145-5p, hsa-miR-1305, hsa-miR-142-3p, hsa-miR-152-3p, hsa-miR-4436b-3p, hsa-miR-3129-3p, hsa-miR-33b-3p, hsa-miR-6165, hsa-miR-103a-3p, hsa-miR-18a-3p,
hsa-miR-3179, hsa-miR-4731-5p, hsa-miR-6715b-5p, hsa-miR-192-5p, hsa-miR-6880-5p, hsa-miR-374a-5p, hsa-miR-4742-5p, hsa-miR-3614-5p, hsa-miR-504-5p, hsa-miR-186-5p, hsa-miR-23a-3p, hsa-miR-455-5p, hsa-miR-224-3p, hsa-miR-30e-3p, hsa-miR-199a-3p, hsa-miR-6835-5p, hsa-miR-378a-5p, hsa-miR-6504-3p, hsa-miR-4701-5p, hsa-miR-582-5p, hsa-miR-29b-3p, hsa-miR-509-3-5p, hsa-miR-550b-2-5p, hsa-miR-4761-3p, hsa-miR-3926,
hsa-miR-4251, hsa-miR-6849-3p, hsa-miR-3167, hsa-miR-1238-5p, hsa-miR-33a-5p, hsa-miR-4269, hsa-miR-3942-5p, hsa-miR-6844, hsa-miR-3160-3p, hsa-miR-656-3p, hsa-miR-324-3p, hsa-miR-6784-5p, hsa-miR-4703-5p, hsa-miR-4477a, hsa-miR-3612, hsa-miR-548t-5p, hsa-miR-4252, hsa-miR-499a-5p, hsa-miR-200b-3p, hsa-miR-5186, hsa-miR-128-1-5p, hsa-miR-526b-5p, hsa-miR-1193, hsa-let-7d-5p, hsa-miR-8059,
hsa-miR-8061, hsa-miR-548ay-5p, hsa-miR-5571-5p, hsa-miR-548b-5p, hsa-miR-519e-5p, hsa-miR-4753-5p, hsa-miR-214-5p, hsa-miR-6752-3p, hsa-miR-3065-3p, hsa-miR-205-5p, hsa-miR-6505-3p, hsa-miR-181c-5p, hsa-miR-4447, hsa-miR-190a-3p, hsa-miR-625-5p, hsa-miR-19b-3p, hsa-miR-548ar-5p, hsa-miR-148b-3p, hsa-miR-346, hsa-miR-1185-2-3p, hsa-miR-6808-5p, hsa-miR-548ah-3p, hsa-miR-6793-3p, hsa-miR-3192-3p, hsa-miR-665,
hsa-miR-3163, hsa-miR-509-5p, hsa-miR-6889-5p, hsa-miR-6890-5p, hsa-miR-6750-5p, hsa-miR-5680, hsa-miR-1179, hsa-miR-216b-3p, hsa-miR-6777-5p, hsa-miR-454-3p, hsa-miR-449b-3p, hsa-miR-129-5p, hsa-miR-34b-3p, hsa-miR-6500-3p, hsa-miR-548aq-5p, hsa-miR-4472, hsa-miR-6870-5p, hsa-miR-2467-5p, hsa-miR-222-5p, hsa-miR-3664-3p, hsa-miR-4537, hsa-miR-302c-3p, hsa-miR-525-5p, hsa-miR-520a-5p, hsa-miR-6891-5p,
hsa-miR-485-5p, hsa-miR-320b, hsa-miR-571, hsa-miR-6720-5p, hsa-miR-93-5p, hsa-miR-4763-3p, hsa-miR-877-3p, hsa-miR-548bb-3p, hsa-miR-1183, hsa-miR-6828-3p, hsa-miR-603, hsa-miR-7155-3p, hsa-miR-498-5p, hsa-miR-20a-5p, hsa-miR-6884-3p, hsa-miR-3152-5p, hsa-miR-30d-3p, hsa-miR-519d-3p, hsa-miR-29a-5p, hsa-let-7f-2-3p, hsa-miR-4683, hsa-miR-650, hsa-miR-6812-3p, hsa-miR-6864-5p, hsa-miR-4727-3p,
hsa-let-7a-5p, hsa-miR-6822-5p, hsa-miR-30b-5p, hsa-miR-3156-5p, hsa-miR-550a-3-5p, hsa-miR-3929, hsa-miR-181b-5p, hsa-miR-658, hsa-miR-578, hsa-miR-6861-5p, hsa-miR-6499-3p, hsa-miR-2053, hsa-miR-155-5p, hsa-miR-1265, hsa-miR-30a-5p, hsa-miR-3130-3p, hsa-miR-3136-3p, hsa-miR-3978, hsa-miR-579-3p, hsa-miR-1273h-5p, hsa-miR-100-5p, hsa-miR-580-5p, hsa-miR-194-3p, hsa-miR-302e, hsa-miR-4305,
hsa-miR-505-5p, hsa-miR-7161-3p, hsa-miR-4745-5p, hsa-miR-6832-5p, hsa-miR-3680-3p, hsa-miR-4789-5p, hsa-miR-5001-3p, hsa-miR-6778-5p, hsa-miR-513a-3p, hsa-miR-664a-5p, hsa-miR-562, hsa-miR-6083, hsa-miR-1234-3p, hsa-miR-4468, hsa-miR-5683, hsa-miR-664b-3p, hsa-miR-548h-5p, hsa-miR-6871-3p, hsa-miR-5011-5p, hsa-miR-3927-3p, hsa-miR-29a-3p, hsa-miR-642a-5p, hsa-miR-5697, hsa-miR-1252-5p, hsa-miR-1224-5p,
hsa-miR-4525, hsa-miR-3688-3p, hsa-miR-767-3p, hsa-miR-6760-3p, hsa-miR-6887-5p, hsa-miR-3064-5p, hsa-miR-8086, hsa-miR-3920, hsa-miR-532-3p, hsa-let-7c-5p, hsa-miR-411-5p, hsa-miR-6073, hsa-miR-26a-1-3p, hsa-miR-15a-5p, hsa-miR-133a-3p, hsa-miR-152-5p, hsa-miR-6795-5p, hsa-miR-4632-5p, hsa-miR-129-1-3p, hsa-miR-2276-5p, hsa-miR-6875-3p, hsa-miR-4735-5p, hsa-miR-3117-3p, hsa-miR-550a-5p, hsa-miR-450a-2-3p,
hsa-miR-10b-5p, hsa-miR-641, hsa-miR-3940-3p, hsa-miR-297, hsa-miR-570-5p, hsa-miR-4423-3p, hsa-miR-484, hsa-miR-1227-5p, hsa-miR-3074-3p, hsa-miR-4686, hsa-miR-513a-5p, hsa-miR-520h, hsa-miR-4325, hsa-miR-26b-5p, hsa-miR-23b-3p, hsa-miR-4481, hsa-miR-1910-3p, hsa-miR-2277-5p, hsa-miR-186-3p, hsa-miR-340-5p, hsa-miR-559, hsa-miR-548aj-3p, hsa-miR-651-5p, hsa-miR-7843-5p, hsa-miR-5187-3p,
hsa-miR-2682-3p, hsa-miR-548e-5p, hsa-miR-5692c, hsa-miR-548y, hsa-miR-2277-3p, hsa-miR-548d-5p, hsa-miR-6735-5p, hsa-miR-6738-5p, hsa-miR-7977, hsa-miR-6831-5p, hsa-miR-6779-5p, hsa-miR-4310, hsa-miR-30c-5p, hsa-miR-6515-3p, hsa-miR-4500, hsa-miR-3689c, hsa-miR-6728-5p, hsa-miR-5003-3p, hsa-miR-3674, hsa-miR-548ae-5p, hsa-miR-508-5p, hsa-miR-6825-5p, hsa-miR-141-3p, hsa-miR-4760-3p, hsa-miR-6774-5p,
hsa-miR-331-3p, hsa-miR-143-5p, hsa-miR-1266-3p, hsa-miR-619-5p, hsa-miR-3133, hsa-miR-8067, hsa-miR-3132, hsa-miR-515-3p, hsa-miR-1207-5p, hsa-miR-6748-3p, hsa-miR-548bb-5p, hsa-miR-6785-5p, hsa-miR-4650-3p, hsa-miR-554, hsa-miR-6835-3p, hsa-miR-5702, hsa-miR-6826-5p, hsa-miR-520c-3p, hsa-miR-1304-3p, hsa-miR-1976, hsa-miR-555, hsa-miR-431-5p, hsa-miR-7160-5p, hsa-miR-34a-3p, hsa-miR-7703,
hsa-miR-6513-5p, hsa-miR-4496, hsa-miR-9-5p, hsa-miR-27b-3p, hsa-miR-552-5p, hsa-miR-95-5p, hsa-miR-664a-3p, hsa-miR-215-3p, hsa-miR-15b-5p, hsa-miR-3157-5p, hsa-miR-122b-5p, hsa-miR-98-3p, hsa-miR-24-3p, hsa-miR-3974, hsa-miR-659-3p, hsa-miR-1264, hsa-miR-4716-5p, hsa-miR-433-3p, hsa-miR-4749-5p, hsa-miR-548ak, hsa-miR-1914-3p, hsa-miR-4666b, hsa-miR-548i, hsa-miR-3620-3p, hsa-miR-567,
hsa-miR-149-5p, hsa-miR-3175, hsa-miR-3180-5p, hsa-miR-4478, hsa-miR-27b-5p, hsa-miR-130b-3p, hsa-miR-4438, hsa-miR-548c-3p, hsa-miR-6715a-3p, hsa-miR-548d-3p, hsa-miR-450b-3p, hsa-miR-219a-2-3p, hsa-miR-21-5p, hsa-miR-378a-3p, hsa-miR-3908, hsa-miR-501-5p, hsa-miR-215-5p, hsa-miR-6776-3p, hsa-miR-424-5p, hsa-miR-5696, hsa-miR-5087, hsa-miR-4733-5p, hsa-miR-8057, hsa-miR-221-3p, hsa-miR-4643,
hsa-miR-4463, hsa-miR-3124-5p, hsa-miR-4666a-3p, hsa-let-7i-5p, hsa-miR-10b-3p, hsa-miR-520a-3p, hsa-miR-4755-3p, hsa-miR-6768-3p, hsa-miR-519e-3p, hsa-miR-4766-3p, hsa-miR-1277-5p, hsa-miR-30a-3p, hsa-miR-23a-5p, hsa-let-7b-5p, hsa-miR-34a-5p, hsa-miR-548e-3p, hsa-miR-302b-5p, hsa-miR-3190-5p, hsa-miR-1199-5p, hsa-miR-1470, hsa-miR-140-5p, hsa-miR-5690, hsa-miR-887-5p, hsa-miR-4692, hsa-miR-4653-3p,
hsa-miR-548ar-3p, hsa-miR-483-3p, hsa-miR-548x-3p, hsa-miR-4263, hsa-miR-1539, hsa-miR-520b-3p, hsa-miR-4794, hsa-miR-3692-3p, hsa-miR-7106-5p, hsa-miR-450b-5p, hsa-miR-3941, hsa-miR-16-5p, hsa-miR-4281, hsa-miR-146b-3p, hsa-miR-512-5p, hsa-miR-6512-3p, hsa-miR-122-5p, hsa-miR-181a-5p, hsa-miR-548az-3p, hsa-miR-4665-5p, hsa-miR-1271-3p, hsa-miR-4329, hsa-miR-3680-5p, hsa-miR-6868-3p, hsa-miR-7113-5p,
hsa-miR-1229-3p, hsa-miR-195-5p, hsa-miR-938, hsa-miR-7107-5p, hsa-miR-6511b-3p, hsa-miR-4284, hsa-miR-8064, hsa-miR-6818-5p, hsa-miR-374b-5p, hsa-miR-128-2-5p, hsa-miR-5699-3p, hsa-miR-6890-3p, hsa-miR-2392, hsa-miR-548c-5p, hsa-miR-199b-3p, hsa-miR-3944-5p, hsa-miR-1296-3p, hsa-miR-1246, hsa-miR-5699-5p, hsa-miR-7157-5p, hsa-miR-526b-3p, hsa-miR-302d-5p, hsa-miR-25-3p, hsa-miR-548am-5p, hsa-miR-302a-3p,
hsa-miR-4524b-3p, hsa-miR-5010-3p, hsa-miR-6516-5p, hsa-miR-1301-3p, hsa-miR-6750-3p, hsa-miR-103a-2-5p, hsa-miR-6885-3p, hsa-miR-7151-3p, hsa-miR-369-3p, hsa-miR-4684-5p, hsa-miR-1207-3p, hsa-miR-150-5p, hsa-miR-99b-5p, hsa-miR-5572, hsa-miR-6879-5p, hsa-miR-513c-3p, hsa-miR-6761-5p, hsa-miR-28-3p, hsa-miR-29c-3p, hsa-miR-122b-3p, hsa-miR-1228-3p, hsa-miR-147a, hsa-miR-7111-5p, hsa-miR-32-5p, hsa-miR-302d-3p,
hsa-miR-8082, hsa-miR-873-3p, hsa-miR-8060, hsa-miR-29b-2-5p, hsa-miR-5698, hsa-miR-370-5p, hsa-miR-4494, hsa-miR-5194, hsa-miR-607, hsa-miR-328-5p, hsa-miR-5004-3p, hsa-miR-3122, hsa-miR-376a-5p, hsa-miR-511-5p, hsa-miR-6881-5p, hsa-miR-3936, hsa-miR-766-3p, hsa-miR-6867-5p, hsa-miR-5010-5p, hsa-miR-6508-5p, hsa-miR-5196-5p, hsa-miR-3689d, hsa-miR-4762-3p, hsa-miR-4469, hsa-miR-503-3p,
hsa-miR-1237-3p, hsa-miR-23b-5p, hsa-miR-4460, hsa-miR-4487, hsa-miR-375-3p, hsa-miR-6811-3p, hsa-miR-98-5p, hsa-miR-494-3p, hsa-miR-3975, hsa-miR-548h-3p, hsa-miR-5583-5p, hsa-miR-495-3p, hsa-miR-5582-5p, hsa-miR-6884-5p, hsa-miR-3158-5p, hsa-miR-4303, hsa-miR-595, hsa-let-7e-5p, hsa-miR-4699-3p, hsa-miR-92b-3p, hsa-miR-1248, hsa-miR-99b-3p, hsa-miR-26a-5p, hsa-miR-885-5p, hsa-miR-4514,
hsa-miR-548a-5p, hsa-miR-4793-3p, hsa-miR-940, hsa-miR-3606-3p, hsa-miR-581, hsa-miR-4728-5p, hsa-miR-520e-3p, hsa-miR-6782-3p, hsa-miR-548aq-3p, hsa-miR-510-5p, hsa-miR-3913-5p, hsa-miR-6886-3p, hsa-miR-1915-3p, hsa-miR-1827, hsa-miR-345-3p, hsa-miR-425-3p, hsa-miR-4433b-3p, hsa-miR-7151-5p, hsa-miR-6751-3p, hsa-miR-4465, hsa-miR-381-3p, hsa-miR-4715-5p, hsa-miR-450a-1-3p, hsa-miR-4433a-3p, hsa-miR-6885-5p,
hsa-miR-4779, hsa-miR-3135a, hsa-miR-455-3p, hsa-miR-635, hsa-miR-1258, hsa-miR-4706, hsa-miR-30c-2-3p, hsa-miR-423-5p, hsa-miR-107, hsa-miR-548j-3p, hsa-miR-1290, hsa-miR-6735-3p, hsa-miR-3617-5p, hsa-miR-7109-5p, hsa-miR-6504-5p, hsa-miR-620, hsa-miR-651-3p, hsa-miR-20b-5p, hsa-miR-3187-3p, hsa-let-7a-3p, hsa-miR-19a-3p, hsa-miR-3165, hsa-miR-6883-5p, hsa-miR-4768-3p, hsa-miR-3616-3p,
hsa-miR-6807-5p, hsa-miR-6511a-5p, hsa-miR-519d-5p, hsa-miR-4772-3p, hsa-miR-4781-3p, hsa-miR-876-5p, hsa-miR-4320, hsa-miR-4722-5p, hsa-miR-548as-3p, hsa-miR-8071, hsa-let-7f-5p, hsa-miR-5589-5p, hsa-miR-1233-5p, hsa-miR-6730-5p, hsa-miR-6862-3p, hsa-miR-6837-5p, hsa-miR-6077, hsa-miR-5681a, hsa-miR-614, hsa-miR-4667-3p, hsa-miR-4727-5p, hsa-miR-4760-5p, hsa-miR-6841-5p, hsa-miR-5694, hsa-miR-6840-3p,
hsa-miR-548ac, hsa-miR-372-3p, hsa-miR-4649-3p, hsa-miR-4534, hsa-miR-409-3p, hsa-miR-557, hsa-miR-6124, hsa-miR-4280, hsa-miR-548am-3p, hsa-miR-1275, hsa-miR-2113, hsa-miR-30d-5p, hsa-miR-4758-5p, hsa-miR-302b-3p, hsa-miR-6514-5p, hsa-miR-606, hsa-miR-1197, hsa-miR-30e-5p, hsa-miR-5692a, hsa-miR-3184-5p, hsa-miR-25-5p, hsa-miR-342-3p, hsa-miR-3173-3p, hsa-miR-197-5p, hsa-miR-6749-3p,
hsa-miR-4685-5p, hsa-miR-208b-3p, hsa-miR-4471, hsa-miR-3924, hsa-miR-4458, hsa-miR-16-2-3p, hsa-miR-224-5p, hsa-miR-140-3p, hsa-miR-1185-1-3p, hsa-miR-4723-5p, hsa-miR-6734-5p, hsa-miR-4262, hsa-miR-6787-3p, hsa-miR-4260, hsa-miR-4756-3p, hsa-miR-33b-5p, hsa-miR-548w, hsa-miR-197-3p, hsa-miR-199a-5p, hsa-miR-324-5p, hsa-miR-5688, hsa-miR-335-5p, hsa-miR-363-3p, hsa-miR-5580-3p, hsa-miR-429,
hsa-miR-4789-3p, hsa-miR-561-3p, hsa-miR-576-5p, hsa-miR-34c-3p, hsa-miR-183-5p, hsa-miR-3681-5p, hsa-miR-941, hsa-miR-744-5p, hsa-miR-300, hsa-miR-6770-5p, hsa-miR-942-5p, hsa-miR-5692b, hsa-miR-3622a-5p, hsa-miR-203a-3p, hsa-miR-1910-5p, hsa-miR-106b-5p, hsa-miR-548az-5p, hsa-miR-4677-3p, hsa-miR-6755-5p, hsa-miR-211-5p, hsa-miR-5582-3p, hsa-miR-1226-5p, hsa-miR-548ad-5p, hsa-miR-409-5p, hsa-miR-574-5p,
hsa-miR-30b-3p, hsa-miR-362-3p, hsa-let-7g-5p, hsa-miR-3672, hsa-miR-6738-3p, hsa-miR-6780a-5p, hsa-miR-6762-5p, hsa-miR-574-3p, hsa-miR-548s, hsa-miR-410-3p, hsa-miR-6734-3p, hsa-miR-6834-5p, hsa-miR-548as-5p, hsa-miR-4519, hsa-miR-27a-3p, hsa-miR-590-5p, hsa-miR-6836-3p, hsa-miR-3149, hsa-miR-17-3p, hsa-miR-6768-5p, hsa-miR-3140-5p, hsa-miR-4672, hsa-miR-7156-3p, hsa-miR-4444, hsa-miR-4428,
hsa-miR-548j-5p, hsa-miR-519a-3p, hsa-miR-298, hsa-miR-6893-5p, hsa-miR-3151-3p, hsa-miR-6799-5p, hsa-miR-769-3p, hsa-miR-4474-3p, hsa-miR-512-3p, hsa-miR-4418, hsa-miR-4533, hsa-miR-1270, hsa-miR-588, hsa-miR-130b-5p, hsa-miR-92a-3p, hsa-miR-17-5p, hsa-miR-4695-5p, hsa-miR-5089-5p, hsa-miR-181d-5p, hsa-miR-4421, hsa-miR-5685, hsa-miR-616-5p, hsa-miR-4635, hsa-miR-21-3p, hsa-miR-4323,
hsa-miR-522-3p, hsa-miR-500b-3p, hsa-miR-548a-3p, hsa-miR-7515, hsa-miR-4524a-3p, hsa-miR-936, hsa-miR-548f-3p, hsa-miR-548z, hsa-let-7b-3p, hsa-miR-4529-5p, hsa-miR-383-3p, hsa-miR-10a-5p, hsa-miR-3689b-3p, hsa-miR-196b-3p, hsa-miR-645, hsa-miR-33a-3p, hsa-miR-6849-5p, hsa-miR-106a-5p, hsa-miR-6845-5p, hsa-miR-425-5p, hsa-miR-148a-3p, hsa-miR-520d-3p, hsa-miR-4690-3p, hsa-miR-6851-5p, hsa-miR-204-5p,
hsa-miR-335-3p, hsa-miR-218-5p, hsa-miR-1224-3p, hsa-miR-6078, hsa-miR-6134, hsa-miR-6506-5p, hsa-miR-590-3p, hsa-miR-4464, hsa-miR-3188, hsa-miR-6864-3p, hsa-miR-194-5p, hsa-miR-4435, hsa-miR-3195, hsa-miR-6511a-3p, hsa-miR-6815-3p, hsa-miR-548ap-5p, hsa-miR-124-3p, hsa-miR-1247-3p, hsa-miR-34b-5p, hsa-miR-3940-5p, hsa-miR-149-3p, hsa-miR-548au-5p, hsa-miR-548ab, hsa-miR-193b-3p, hsa-miR-4748,
hsa-miR-125b-5p, hsa-miR-96-5p, hsa-miR-548ae-3p, hsa-miR-6771-5p, hsa-miR-329-3p, hsa-miR-4507, hsa-miR-3939
